Pancreatitis
Homo sapiens, DisGeNET, curated associations

UMLS: C0030305
Class: Disease or Syndrome

Associated genes (59):
- PRSS1 (serine protease 1): score 0.70; CTD; 1 papers
- CNR2 (cannabinoid receptor 2): score 0.51; CTD; 1 papers
- CFTR (CF transmembrane conductance regulator): score 0.50; CTD; 2 papers
- LPL (lipoprotein lipase): score 0.50; CTD; 1 papers
- SPINK1 (serine peptidase inhibitor Kazal type 1): score 0.50; CTD; 1 papers
- CASR (calcium sensing receptor): score 0.46; GENOMICS_ENGLAND; 1 papers
- CLDN2 (claudin 2): score 0.42; CTD; 1 papers
- CCK (cholecystokinin): score 0.37; CTD; 2 papers
- NUPR1 (nuclear protein 1, transcriptional regulator): score 0.34; CTD; 1 papers
- HLA-DRB1 (major histocompatibility complex, class II, DR beta 1): score 0.33; CTD; 1 papers
- MPO (myeloperoxidase): score 0.33; CTD; 1 papers
- HLA-DQA1 (major histocompatibility complex, class II, DQ alpha 1): score 0.32; CTD; 1 papers
- PTGS2 (prostaglandin-endoperoxide synthase 2): score 0.32; CTD; 1 papers
- SST (somatostatin): score 0.32; CTD; 1 papers
- MIR216A (microRNA 216a): score 0.32; CTD; 1 papers
- MIR375 (microRNA 375): score 0.32; CTD; 1 papers
- TRPV1 (transient receptor potential cation channel subfamily V member 1): score 0.31; CTD; 1 papers
- MIR155 (microRNA 155): score 0.31; CTD; 1 papers
- MIR214 (microRNA 214): score 0.31; CTD; 1 papers
- MIR30A (microRNA 30a): score 0.31; CTD; 1 papers
- MIR429 (microRNA 429): score 0.31; CTD; 1 papers
- ALB (albumin): score 0.30; CTD; 1 papers
- CNR1 (cannabinoid receptor 1): score 0.30; CTD; 1 papers
- HGF (hepatocyte growth factor): score 0.30; CTD; 1 papers
- INS (insulin): score 0.30; CTD; 1 papers
- PPP3CA (protein phosphatase 3 catalytic subunit alpha): score 0.30; CTD; 1 papers
- MIR100 (microRNA 100): score 0.30; CTD; 1 papers
- MIR130A (microRNA 130a): score 0.30; CTD; 1 papers
- MIR130B (microRNA 130b): score 0.30; CTD; 1 papers
- MIR141 (microRNA 141): score 0.30; CTD; 1 papers
- MIR148A (microRNA 148a): score 0.30; CTD; 1 papers
- MIR150 (microRNA 150): score 0.30; CTD; 1 papers
- MIR15A (microRNA 15a): score 0.30; CTD; 1 papers
- MIR181C (microRNA 181c): score 0.30; CTD; 1 papers
- MIR182 (microRNA 182): score 0.30; CTD; 1 papers
- MIR183 (microRNA 183): score 0.30; CTD; 1 papers
- MIR192 (microRNA 192): score 0.30; CTD; 1 papers
- MIR200A (microRNA 200a): score 0.30; CTD; 1 papers
- MIR200B (microRNA 200b): score 0.30; CTD; 1 papers
- MIR200C (microRNA 200c): score 0.30; CTD; 1 papers
- MIR215 (microRNA 215): score 0.30; CTD; 1 papers
- MIR217 (microRNA 217): score 0.30; CTD; 1 papers
- MIR22 (microRNA 22): score 0.30; CTD; 1 papers
- MIR27A (microRNA 27a): score 0.30; CTD; 1 papers
- MIR27B (microRNA 27b): score 0.30; CTD; 1 papers
- MIR29A (microRNA 29a): score 0.30; CTD; 1 papers
- MIR29C (microRNA 29c): score 0.30; CTD; 1 papers
- MIR30B (microRNA 30b): score 0.30; CTD; 1 papers
- MIR31 (microRNA 31): score 0.30; CTD; 1 papers
- MIR335 (microRNA 335): score 0.30; CTD; 1 papers
- MIR376C (microRNA 376c): score 0.30; CTD; 1 papers
- MIR361 (microRNA 361): score 0.30; CTD; 1 papers
- MIR379 (microRNA 379): score 0.30; CTD; 1 papers
- MIR20B (microRNA 20b): score 0.30; CTD; 1 papers
- MIR181D (microRNA 181d): score 0.30; CTD; 1 papers
- MIR532 (microRNA 532): score 0.30; CTD; 1 papers
- MIR548B (microRNA 548b): score 0.30; CTD; 1 papers
- MIR609 (microRNA 609): score 0.30; CTD; 1 papers
- MIR216B (microRNA 216b): score 0.30; CTD; 1 papers
